# negative regulation of programmed necrotic cell death

Organism: Macaca mulatta
Source: Gene Ontology annotations
Aspect: biological process
Evidence codes: IEA electronic annotation

Any process that decreases the frequency, rate or extent of programmed necrotic cell death.

Genes annotated directly (1):
- NOL3 (nucleolar protein 3): involved in, IEA

Further genes annotated to more specific terms (11):
SLC25A4, BIRC3, ADPRS, RIPK1, BOK, BIRC2, PELI1, MUTYH, MAP3K7, YBX3, CASP8

Identifier: GO:0062099
Parent terms: is a negative regulation of programmed cell death; is a regulation of programmed necrotic cell death
Regulates: negatively regulates programmed necrotic cell death
Child terms with annotated genes: negative regulation of necroptotic process (11)
